Organism: Drosophila melanogaster
Source: Gene Ontology annotations
Aspect: molecular function
Evidence codes: IDA direct assay; IMP mutant phenotype; TAS traceable author statement

Genes annotated directly (3):
- TORIP (Torsin interacting protein): enables, TAS PMID:34313336
- VhaAC45RP (VhaAC45-related protein): enables, IMP PMID:34620624
- Acf (ATP-dependent chromatin assembly factor large subunit): enables, IDA (has input Iswi; part of nucleosome organization) PMID:11447119; IDA PMID:12192034

Further genes annotated to more specific terms (7):
CG10973, CG7945, Grp170, Hsp110, Roe1, Sil1, stv

GO term: ATPase regulator activity
Binds to and modulates the activity of an ATP hydrolysis activity.
Identifier: GO:0060590
Synonyms: ATP hydrolysis regulator activity
Parent terms: is a nucleoside-triphosphatase regulator activity
Child terms with annotated genes: adenyl-nucleotide exchange factor activity (7)
